HMDB Metabolites of Enzymes
Organism: Homo sapiens
Source: Harmonizome
Biomolecular interactions between metabolites and proteins, such as processing enzymes, curated from literature

CA1, CA2 (Ethinamate)
AKR1C1 (20a-Dihydroprogesterone)
ABCC8, CYP2C9, KCNJ1, KCNJ11 (Glimepiride; A N-acylurea that has formula C24H34N4O5S. (Chemical Entities of Biological Interest Ontology, CHEBI_5383))
TNNC1, VDAC1 (Dihydroxyaluminium)
CYP19A1, CYP1A2, CYP2C9, CYP3A4 (Anastrozole; A 1,2,4-triazole compound having a 3,5-bis(2-cyano-2-propyl)benzyl group at the 1-position. (Chemical Entities of Biological Interest Ontology, CHEBI_2704))
CYP2C19, CYP3A4, TOP2A, TUBA4A, TUBB (Podofilox)
CEL, CES1, LCAT, LIPA, SOAT1, SOAT2 (Cholesteryl acetate; A cholesterol ester obtained by formal acylation of the hydroxy group of cholesterol by acetic acid. (Chemical Entities of Biological Interest Ontology, CHEBI_78242))
CYP3A4, PDE10A, PDE2A, PDE3A, PDE4A (Tofisopam)
CDIPT, CDS1, CDS2, PGS1 (CDP-DG(18:1(11Z)/18:2(9Z,12Z)))
GLO1, HAGH, HAGHL (S-Lactoylglutathione)
AKR1D1 (Cholestenone)
ADRA1A, ADRA1B, ADRA1D, CYP2D6, CYP3A4 (Tamsulosin; A sulfonamide that has formula C20H28N2O5S. (Chemical Entities of Biological Interest Ontology, CHEBI_9398))
DRD2 (Alizapride)
PTGS1, PTGS2 (Nepafenac)
AMY2A, GAA, MGAM, SI (Acarbose; A tetrasaccharide derivative consisting of a dideoxy-4-{[4,5,6-trihydroxy-3-(hydroxymethyl)cyclohex-2-en-1-yl C7 cyclitol moiety [called valienol (or valienamine)] linked via nitrogen to isomaltotriose. (Chemical Entities of Biological Interest Ontology, CHEBI_2376))
ADRB1, ADRB2 (Metipranolol; 3-(Propan-2-ylamino)propane-1,2-diol in which the hydrogen of the primary hydroxy group is substituted by a 4-acetoxy-2,3,5-trimethylphenoxy group. A non-cardioselective beta-blocker, it is used to lower intra-ocular pressure in the management of open-angle glaucoma. (Chemical Entities of Biological Interest Ontology, CHEBI_6897))
HRH1 (Dexbrompheniramine; The (pharmacologically active) (S)-(+)-enantiomer of brompheniramine. A histamine H1 receptor antagonist, it is used (commonly as its maleate salt) for the symptomatic relief of allergic conditions, including rhinitis and conjunctivitis. (Chemical Entities of Biological Interest Ontology, CHEBI_59269))
CTH (Thiocysteine)
SLC22A5 (Cephaloglycin)
CYP1A2, CYP2C19, CYP2D6, HRH2 (Ranitidine; A member of the class of furans used to treat peptic ulcer disease (PUD) and gastroesophageal reflux disease. (Chemical Entities of Biological Interest Ontology, CHEBI_8776))
DPP4 (Vildagliptin)
CHIT1, HEXA, HEXB (Chitobiose)
RDH5 (11-cis-Retinaldehyde)
ESR1, PGR, STS (Norelgestromin)
SLC22A6, TYMP (Cidofovir)
CYP3A4, RYR1 (Dantrolene; The hydrazone resulting from the formal condensation of 5-(4-nitrophenyl)furfural with 1-aminohydantoin. (Chemical Entities of Biological Interest Ontology, CHEBI_4317))
CACNA1I, CYP2C8, CYP2C9, CYP2E1, CYP3A4 (Paramethadione)
CYP27A1 (27-Deoxy-5b-cyprinol)
CYP2D6, SLC6A2, SLC6A3, SLC6A4 (Dexmethylphenidate)
QTRT1, QTRT2 (Queuine; A pyrrolopyrimidine that has formula C12H15N5O3. (Chemical Entities of Biological Interest Ontology, CHEBI_17433))
